Gene set: stem (part 1 of 2)
Species: Homo sapiens
Database: Harmonizome dataset TISSUES Text-mining Tissue Protein Expression Evidence Scores
Description: The main trunk of a plant; specifically: a primary plant axis that develops buds and shoots instead of roots. (BRENDA Tissue and Enzyme Source Ontology, BTO_0001300)
Set type: tissue
Association: protein-tissue associations from automated text-mining of biomedical literature
Measurement: association by text-mining

Genes (3516):
TAC1, CALCA, TH, NPY, NPS, ACHE, CHAT, DNAH8, NGF, DMD, INS, GAL, ALB, DBH, SST, TRPV1, VIP, FN1, CALB1, MGAM, CS, MYBPC1, CALB2, PVALB, GUSB,
GFAP, CCK, SYP, PDYN, BDNF, BAG2, NTS, MARCHF7, GNRH1, MYH6, ALPP, GDNF, ALPG, ALPL, FOS, TPM1, MBP, ENO2, CXADR, SLC18A3, MIP, BOLL, CRH, GAP43, TSC2,
PYGM, PYGL, NTF3, PYGB, MYOD1, DECR1, POMC, TACR1, MYOG, F2, NOTCH1, MSTN, NGFR, BCHE, TTN, GRP, BCS1L, TNC, IGF1, KNG1, PLAT, ADCYAP1, MB, ELN, GAD2,
SOD2, CRYAA, GCG, BAG1, TNF, TGFB1, PPY, CD34, SLC17A6, CSN1S1, FGF2, GLB1, CD68, CD4, CRYGS, PPAN, SKAP2, DCN, ZFPM1, MMP9, ACP3, LOX, PCNA, MMP2, APOE,
AFP, MAG, PMP22, PFKM, CAT, HCRT, TSPO, VCL, ACE, PNMT, NCAM1, NES, BFSP2, CD46, GOT2, CRYAB, SLC17A7, RICTOR, TRPA1, FBXO32, RYR1, PAX7, GOT1, LEP, TTR,
EDA, TRH, CA4, FTL, FTH1, IL1B, IAPP, TNNT2, GJA8, DNAJC22, MPZ, PON1, TSC1, P2RX3, FBN1, CALM3, CALM2, CALM1, MYH2, LYZ, GLUL, MAP2, IL6, ICAM1, DAG1,
HK1, AKR1B1, TECTA, GAST, MTM1, AQP4, AIF1, APP, AVP, CNTNAP1, CASP3, DNM2, RBFOX3, SGCA, RTN4, MYLK, PENK, ERBB2, MYL12A, UTRN, LAMA2, NOS3, AKT1, MDH1, CRP,
NEB, SEMA3A, TRPM8, DES, CARTPT, TF, MDH2, OPRM1, HBA2, CALD1, CD44, PLCL1, GJA1, MAPT, FGF1, VEGFA, HBA1, MMP1, CNTF, NTF4, TIMP1, F8, APOB, ATP2A1, MTOR,
PCK1, PYY, TP53, FBLL1, VWF, DCX, PKM, UGP2, PCK2, FBL, TRDN, SCN8A, BGLAP, MYB, BGN, GGT1, VCAN, CBS, DYSF, CA3, SCN10A, HMOX1, PKLR, PRNP, SDF4,
CASQ1, GJA3, KARS1, PIK3C2A, IFT122, NEFH, TARS1, VCAM1, MLST8, PORCN, PTH2, TUBA1A, H2AC20, H2AC18, H2AC19, CHGA, MYF5, LSM4, PLG, SYN1, NCAN, DNTT, CD79A, BMP2, B3GAT1,
GRM2, MYF6, KRT7, SPP1, GJB6, AGPS, MMD, MPO, POLG, ITGA2, NOS1, GALP, SEBOX, PPP1R17, CDH2, MNX1, GNE, CRYGD, ESR1, CASQ2, HAUS6, GSTA4, CHRNA4, RELN, TARBP2,
HTR3A, REN, CNTN2, CCL2, GSTA1, TPH1, GSTA2, ASTN1, HSPA4, MASP2, GAN, GSTA3, NFASC, COG2, GNAT3, ACTG1, PTPRZ1, MYL1, LARS1, PTGS2, MYL2, MOG, GJB1, TNNI3, PPARG,
CNR1, HEYL, MASP1, GPX1, GAD1, F3, NEFM, CTSC, EFS, NPFF, SCG2, TRPV2, PPP1R12A, CDKN2A, PAX6, PABPN1, GSN, PTH2R, ITGAM, HFE, AGRP, BAX, GPX4, G6PD, SACS,
GPX5, NT5E, TACR2, ATF3, GRIA1, SMUG1, P2RX2, LAX1, RTN4R, ACTB, PRX, IRF6, UCP3, PDPN, CDH1, LUM, MAP4, SCN9A, TIMP2, CYP7A1, ELANE, ANK1, JUN, KCNA1, QDPR,
GHRL, NPHS1, CACNA1S, TJP1, GGT2P, MAP1B, COL1A2, CAPN3, MYH4, PRKAR1A, CST7, TNNT1, ACTA1, SLC32A1, SGCD, ATN1, TPM2, SLC6A4, EDN1, THUMPD1, DDC, PTH, NPR1, PRRC2A, KRTAP8-1,
SPARC, ACAN, TRIM37, ALLC, RNASEH2A, GAPDH, PDGFB, MME, SCN3A, CKM, UCN, CCKAR, FMOD, GLDC, VIM, PRL, NPPA, TNNI1, NF1, PPARGC1A, MTMR2, NRCAM, MMP14, GUCY2C, TYR,
MUSK, PSEN1, H3-7, GABBR1, MMP3, HLA-B, THY1, H3-3B, H3-3A, SLC6A1, IVD, LAP3, KRT8, FBN2, CCN2, NID1, B2M, CTSD, GHRH, ZNF77, YIPF1, OCLN, SLC2A1, MFAP2, NCBP1,
GFER, MYOM2, HMOX2, SLC17A8, ITM2B, TRPC7, HMGN1, APOA1, GAA, GDAP1, PROX1, KRTAP11-1, CA1, SGCG, FKTN, TAP1, MYOT, ELP1, PNMA2, FOXE3, HMGCR, JMJD6, MLC1, H4C3, H4C2,
H4C1, H4C6, H4C5, H4C4, H4C12, H4C11, H4C9, H4C8, H4C15, GDF5, H4C14, ATP11A, H4C13, H4C16, S100B, MMP7, TRPC4AP, ACKR1, GRM5, HMGB1, RDH11, MYEF2, SERPINE1, LHB, PNOC,
HRAS, CA13, GLS2, FBXO17, OXT, CDC42, MCM8, SERPINC1, HADH, EIF4G2, MANBA, DTNA, MMP13, MYL3, TFRC, LIM2, ANKRD2, NRTN, CP, LAMB2, TPM3, SELENON, GLS, GRM1, ABAT,
SRY, GRIN2B, EGFR, SLC16A3, MLX, LDLR, CPB2, FGF7, SLC16A4, CLDN5, CX3CR1, ETFA, CTSB, FGFR2, GRIK1, GRIA4, HPGDS, MYRF, PDSS1, CA2, SARS1, HTR1A, SHBG, CCM2, MMP12,
ADCY2, AQP1, SLC25A16, BCAN, SYNPR, DPP4, RPS6KB1, CHRFAM7A, CRYBB1, CXCL12, FSCN1, CDK5, TG, FTO, NPTX2, H2AB1, H2AB2, PRTN3, RAC1, SRC, NXN, CYP2B6, ENO3, PRLH, SLC30A3,
COLQ, PXN, CAV1, KRT19, WAC, IDH2, GH1, RAC3, MTF1, FLT1, IGFBP3, IFNB1, TNMD, MON1A, GPI, NRP1, FLNC, ADA, RET, NRG1, SIX1, TNR, NFAT5, CAV3, LTF,
IARS1, PTGDS, HMGA2, AMPD1, SPTB, EPGN, FHL1, CNP, ODC1, C5AR1, NEFL, GALC, THEM4, AP2M1, CARS1, PAF1, HGS, PFN2, CD163, CXCL10, CDKN1C, ELAVL3, TWNK, H2AC8, H2AC4,
HSD11B2, PLAU, LMNA, GALR1, LSAMP, PRSS1, SLC18A2, PGAM2, FUS, LPL, TNNT3, MTR, TFAM, DSTN, CX3CL1, GRIN2A, OMG, FOXL2, CMA1, IL1A, AXIN2, MET, PFN1, TRPV4, HMGN5,
HEXA, ASL, NR3C1, SELP, ACO2, H2AC14, H2AC7, MYBPC3, H2AC12, H2AJ, EPB41, TLR4, RING1, G6PC1, MSN, MACROH2A2, IL2, NECTIN1, H2AC17, NFATC1, SCP2, H2AZ2, CDH4, INSR, H2AC11,
MYH7, KRAS, SYNM, IGLL5, GALR2, CAV2, HAS1, CST3, MYH1, CDIPT, FBLN5, CCL3, MMP8, CAST, NAA15, THBD, SFTPC, TXN, AR, SLITRK1, NFIX, OGDH, BSN, AP1M2, MGAT4C,
CARD17P, FRY, CRYBB2, CRYGB, GNS, C1S, ASNS, SLC6A2, PPA1, NLRX1, LPA, MC4R, CD86, HDC, TEF, P2RX7, PAX2, GSR, CXCR3, CSRP3, MACROH2A1, VIPR1, SUCLG2, PER2, FABP3,
MRGPRD, PLA2G1B, ITGA4, RNASE1, POU4F1, SNAP23, BACE1, TRIM63, NFIC, GYPE, ALG11, BRIX1, SHH, FBP1, SMAD2, LRRC45, FFAR2, IBSP, IVL, MDK, HIF1A, FASLG, CASK, MKX, COL1A1,
SEMA3C, PPARA, MMUT, GLA, TMEM131, BPGM, PLN, CLEC3A, CCND1, NAA10, OLIG2, CLEC10A, SALL4, EDNRA, HCRTR1, DYNLL1, NF2, EIF2AK3, KCNA2, COMT, CD59, FAT1, AK1, TXNL4B, PMEL,
BLOC1S6, PROS1, UGDH, CSPG5, PROM1, CAPNS1, FDPS, CHGB, KRTCAP3, HAUS8, OPN1LW, IFITM2, IL10, NMS, DMPK, EMILIN1, MUC5B, ADM, L1CAM, BMP7, SCGB1A1, LAMA3, PNLIP, ABCB1, GP6,
SELE, CHRM3, HPD, EEF1A1, NTN1, PARP1, BANF2, MN1, CNOT2, PFN4, PRF1, CCR2, NPAT, SHF, SOX9, LORICRIN, CLEC2B, GRM7, FFAR3, F7, COX5A, TACR3, ARTN, MYCN, NRAS,
TRPM5, LGALS3, NTRK1, KLK15, ENTPD5, PLS1, HMGA1, MGP, SERPINH1, ZNF135, CXCL2, CTSS, POLI, HAMP, FOXO1, GSTP1, SCN2A, KDR, PGAM1, ASIC3, CRYBA2, TBP, GJC3, PDGFRA, PAPSS1,
PHF12, ATIC, KRTAP1-4, AANAT, STAT3, UBA52, TACC3, RNASE3, FBLN2, COL3A1, FLG, CNOT8, MT-ATP8, MYO5A, CSTB, GTF2IRD1, FGF10, HSPD1, ATP12A, FDFT1, ATP4A, LSR, MYOZ1, PSD4, CTRC,
PTPRC, DRD2, MYBPC2, ATP2A2, NOS2, BMP4, NDUFB11, CXCL8, RLN3, SFTPD, CXCL9, LEPR, RPL27, PHF1, PSEN2, CCNDBP1, MUC1, CAMK2G, FLNA, NPEPPS, CALR, AMY2A, MYOC, LST1, B4GALNT2,
EMG1, COL18A1, KISS1R, CHRM2, COMP, PTGDR, TGFB3, SOX10, FGFR1, ADAMTS2, ITGB3, CREB1, CXCL1, LBR, GML, KRT14, SDC2, GRIA2, CLU, TNFRSF12A, KLHL27, RHO, BIRC5, SLC25A1, NDC80,
ALYREF, ELL, SMPD1, TBX1, LDHA, CTSA, HOPX, SOX6, MIB1, ESAM, UAP1, UCP1, CTSL, IGF2, ACKR5, RPS19, HDAC9, CFL1, OCM2, GCK, PDE5A, LCA10, GJC1, CELA1, MAPK14,
GPHN, CLPB, TGM1, PDHX, CASP9, CLDN11, MOCS2, SERPINA2, HRH1, CASP8, TNFRSF1A, CFL2, KISS1, HSPG2, CDH5, S100A9, CRYBA4, OMD, AOC3, CENPE, KRT20, MAOB, HNRNPDL, CDNF, GRIK4,
EZR, DCXR, TGFB2, SLC1A2, CHIA, IGF1R, HLA-DMA, TK2, LRRC4C, RYR3, HPR, SETD1A, TMOD1, PNP, EPHB3, PER1, HMGN2, SLC25A20, BLOC1S4, GIP, EVL, MEF2C, MPIG6B, NUMA1, LIPC,
AGER, UBR5, SBF2, SAA1, ROBO3, F12, TARDBP, TNXA, AURKB, TNXB, SEMA3F, CPN1, CCKBR, EN2, EFNA2, CLDN1, UBAC1, RUNX2, ESR2, LTBP3, CEP135, HLA-C, SH3GL2, TNNI2, F5,
CAMP, SERPINB6, HNRNPC, CD40, TOP1, CLDN7, KLK3, GJC2, MBTPS1, TNFRSF1B, SEMA6A, TCEA1, EGR2, BANF1, IFNG, PF4, PTN, IL1RN, FEN1, SLC17A5, POLM, HCN1, INA, IGHV3-30, COL6A1,
FXN, IGKV1-17, SLC40A1, VARS1, BAD, MLN, SERPINF2, CRHR1, LGALS1, SMAD3, KRTAP6-1, UBE4A, UCP2, ADH5, COL13A1, COCH, HK2, PPCS, SLC7A4, PPARGC1B, ODF2, PGF, SMAD7, SNTB1, CENPA,
LYVE1, CLN5, ST8SIA2, TAS1R2, HNF4A, MCHR1, SNTA1, MATK, TRPC1, AFF2, MFN2, SAG, NOTCH3, SIX2, KRIT1, CD36, IL2RA, CFD, ZW10, OCM, MEF2A, ANK3, RDX, DCC, GRM4,
SETD2, NFKBIA, CDK1, RCAN1, HCN4, MAPK3, CLEC4D, FGD1, SLC5A8, EPHA4, WT1, KRT18, CRYZ, HCN2, OPRL1, AGO1, NCF4, TAT, CCR5, AQP5, EFNA5, PANX1, F11R, PPP1R14A, SPAG1,
CKAP5, PITX1, SRPX2, PGR, GZMB, LGALS4, CINP, NQO1, STX1A, IFNA1, MAOA, CLEC2A, FHOD1, SLC12A3, MECP2, C1R, NME2, TLR2, CAND2, NOTCH4, CD80, PPBP, PRODH, TP63, SEPTIN2,
CUL2, DLGAP5, KNL1, RAB3D, SPRED1, KCNJ11, CCSER2, SLC5A7, ANK2, IDH1, SPG7, SCARB1, SEPTIN5, ADAMTSL4, CELA3B, ZBTB20, GNRH2, GPX2, SIX3, EIF4EBP1, ASB2, IDS, MBNL1, DNAH1, GRIN2C,
SLC25A3, TRMU, C1QB, SPINK1, NTSR1, OPRK1, TFDP3, DSG2, OTOF, EGR3, EFNB2, PHGDH, MRC1, CDH7, ANXA5, PC, SMC3, FMN1, MTSS1, P2RX1, RPIA, XPOT, PLXNA4, ZYX, HP,
CYCS, FOLH1, CTNNB1, NKX2-1, ADORA1, DSPP, RARS1, CPQ, SDC3, PCLAF, TIMP3, CRLF1, BCL2L1, PAOX, KRTAP1-1, CCL4, ITGB1, SLC6A12, CDH8, OSTN, KHDRBS3, DAGLA, FYCO1, AVPR2, TCF3,
SLC16A7, RBBP9, EEF1A1P6, LPP, CCL21, DAND5, NMU, BUB1B, RAMP1, PSENEN, SELL, AGL, EFNB1, PGK1, LALBA, LCN2, DICER1, ALOX5, ENTPD2, ILK, KIR2DL3, RFXANK, SPTLC1, COX4I1, TRIM32,
FASN, ENPEP, PLP1, TUB, RBM10, CAPN2, CDKN1A, MKI67, CTNNBIP1, NPB, MYO10, RAPSN, COPB1, SRF, IL1R1, BRD1, CSF2, USP9X, ARHGDIA, GDF6, ABCG2, GSTM1, FKRP, AAAS, INF2,
ATM, HSP90AA1, LTBP2, S100A1, C1orf167, TGFBR2, GPR143, P4HA1, SLC6A13, PRKN, CDH19, CD40LG, BCL2, STK10, SLC8A1, MSLN, WDR53, P4HA2, ASRGL1, SCGN, RGMB, SLC1A3, CRYGN, SMN2, GGH,
LDB3, ISL1, EFEMP1, IL4, PKD2L1, BAZ2A, NADK, ARPP21, ASIC1, SV2A, F2RL1, MLYCD, RNF34, GFOD2, TAS1R1, NOG, EFNB3, CYP1A1, KIF15, AHNAK, TMEM11, GHSR, DAGLB, PROP1, AMH,
PPP3R1, BTNL2, MMP10, GALR3, P2RX4, PGC, TNFRSF11A, BSG, HAND2, TEAD1, KMT2A, MAEA, OPN4, IL18, SIX4, SLC10A2, ADGRG5, SRRM1, ENPP2, CORT, CHL1, PICK1, CTNS, ATXN3, CALHM3,
MBTPS2, HEY2, KIN, PNPLA6, CABIN1, GJB2, MYD88, P2RY6, SPDL1, APOLD1, PTPA, HADHA, CD5, LGSN, SGPL1, RCN1, UBE2K, YME1L1, THBS1, CTBP2, LTBP1, HTN3, UCN3, P4HTM, TMEM35A,
EDNRB, TERF1, GDF7, ZWILCH, TMEM44, SPTAN1, KRT5, UTP23, CFTR, POU4F3, SERPINA1, SLC6A16, NRL, ADRB2, SRMS, APBB1, MSLNL, FUT4, TES, PPIG, BCR, KIR2DL1, NME1-NME2, NPTXR, STRADB,
NDUFB4, PRIMA1, ERBB4, PTCH1, DCTN1, CALCRL, CDAN1, MSH6, GFRA1, AGAP2, FAM3A, CYP2E1, SLC25A4, SCN4A, RANGAP1, CSN3, SEMG1, SCX, DTNB, HTR3B, HAND1, GBA1, DLD, CCR7, HBB,
HTT, SMAD4, ADGRF2P, HMX1, MUL1, ROCK1, PER3, UGT1A9, DVL1, RAB3A, A4GALT, PAFAH1B1, SORD, ALK, SLC6A7, RAG2, TNFSF13B, DDR1, DSP, RPS6, SERPINB1, ANGPT1, POU4F2, LATS1, UTS2,
PPP3CA, ME1, ACO1, ANPEP, PEG10, UNC13A, TRPC3, MYL6B, MTHFD1L, PLXNA2, SYCP3, HSPB8, CKAP2L, MCAM, CRHR2, SLC8A2, WIPF2, FEV, RBMS1, SLC16A1, RB1, HMCN2, CFH, RGMA, IL31,
HSPA1A, PGM1, SHD, KCNA4, MMP25, KRTAP19-3, TGM2, MFAP1, CNGB1, MS4A2, MARS1, PPP1R12B, CLTC, FLVCR2, UGT1A1, COL14A1, RARA, CHEK1, FKBP1A, APC2, BMP1, SMN1, EN1, CLDN3, ENOX1,
RXFP3, SLC5A4, MLANA, NBPF12, FLAD1, CD163L1, NVL, TRPC6, GLP1R, SOCS3, MUC2, STIM1, CRYGC, KIT, PHF6, ABCE1, HLA-E, GLO1, SLC6A9, MYH15, FST, HACD1, SGK2, MMRN1, GBE1,
DAD1, BSCL2, LCK, NETO2, MED20, PRKCI, SPX, ADH1A, ARHGEF1, CYREN, PTK7, ACTN1, MAPK8, BTG3, DMRTA1, PDXK, S100A4, MEA1, EPB41L2, LSS, KCNAB2, HCCS, EFEMP2, HSPA9, SCG5,
MACF1, ASPH, ACAA2, PGRMC1, SULT4A1, OR10K1, ASIC2, DHFR, COL7A1, TCHH, CLMP, FOXP3, NFATC3, ADCY8, MIXL1, PIMREG, PIN1, ARSA, SLC6A5, TAC4, SDC1, MRPL49, CA10, UGT1A7, SAMD8,
PTGIR, GNAS, ACTN4, TERT, KCNN3, FABP7, GHR, KCNJ10, TNFSF10, MAF, KCNQ2, CCNA2, CCT2, TKFC, ASMT, C16orf82, DHH, STK38, BRD4, HTR2C, TBCB, SIRT1, CYB5A, UGT1A10, XCL1,
VOPP1, UGT1A8, UGT1A5, CHRNA10, ATP8A1, APEH, SFTPB, F9, PPP1R1B, PDCD10, TPRG1L, UGT1A4, COX8A, BRCA1, PPARD, AGT, KAT2B, SNX9, NTRK2, SULT2A1, PTEN, HSD3B1, ZKSCAN7, UQCRB, NAAA,
VLDLR, POR, GP1BA, TMTC1, MPRIP, ACTN2, PIDD1, MID2, EPCAM, TNFRSF25, KRT15, MCTP1, MED25, RS1, CFB, NEUROD1, RHOD, EPHA7, NAP1L2, ELSPBP1, KIF11, KIF18B, ERCC6L, IFT52, NUMB,
KCNJ9, FYB1, NBPF10, JAG1, SIX6, GRB2, NTN3, S100A10, MYH8, CD55, HJV, LIF, SRGN, GRHL1, PTGS1, TREH, LCT, CILK1, COL4A1, NBPF1, SLC10A3, TMEM114, H2BC26, GLRX, H2BC18,
ATF6, NARS1, SNCG, LOXL1, H2BC9, HYLS1, CAMK2B, H2BC5, SRI, CLIP1, SIL1, SCARB2, EHMT1, HBD, OPA3, SOX2, CR1, H3-5, LY75, XYLB, LTB, H2BC1, MMP11, DHX9, KRT27,
LAMP2, IRX2-DT, GNRHR2, CTTN, VAMP2, CXCR2, HHAT, FLII, APCS, GOLPH3, BDKRB2, SNRNP27, SLC6A18, TMBIM6, KIF2A, MCAT, NUTM1, SUB1, OGT, OXTR, DLL1, NPY2R, PI3, VAX2, GREM2,
CENPS, IL31RA, MYLK3, PIP, CALCR, CMAS, PRKCSH, HMGN3, MYH7B, GJD2, ENTPD1, SEMA6C, GRHL3, RHOB, GSTM2, ALDH18A1, HPSE, CLSPN, HVCN1, TKT, TBCE, IGFBP1, H2BC7, H2BC4, SLC6A6,
RERE, IAH1, FZR1, RNASE2, KCNIP4, VPS13A, PCDH11Y, HGF, NARS2, HSF4, PDGFA, FA2H, OTOG, ITGAL, MYH13, ERVW-1, PTPRN2, PRG4, AATF, OLIG1, CSN2, KIF5A, PDZD4, ETHE1, MYLK2,
NHS, KPRP, ABCC1, GRIN2D, ID1, H2AX, SHMT1, PAH, NSF, HPX, UBB, FGFR3, EIF6, LCAT, FAP, NDUFB5, CNBP, NEDD1, PTBP1, GYPA, GIPC1, IDI1, LRP5, GPR162, PPME1,
COASY, ZNF469, BZW1, GJA5, JPH1, PCDH11X, SLC50A1, KRT75, EPHA5, TGM3, IREB2, AMIGO1, CALHM2, POLG2, SLC7A11, SPEG, GPCPD1, STX8, ADRB1, FES, BNIP3, NR1D1, ACAP3, HYCC1, HRH2,
KRT1, FRG2B, PTH1R, PLCL2, DST, FCGR1A, EPHA2, ATOH1, SLC6A20, ATP5MC3, CHRM1, DPT, SP7, TMEFF2, SYNE3, SGTA, CD69, GFRA2, ESCO2, IGFBP5, GCAT, SLC6A17, ABCG5, PLIN2, MVB12A
